Organism: Xenopus laevis
Source: Alliance of Genome Resources disease annotations
Evidence codes: IEA electronic annotation

Associated genes (8):
- c3.L (complement C3 L homeolog): marker via orthology, IEA based on C3 (Hsa)
- c3.S (complement C3 S homeolog): marker via orthology, IEA based on C3 (Hsa)
- cdkn1a.L (cyclin-dependent kinase inhibitor 1A L homeolog): implicated via orthology, IEA based on CDKN1A (Hsa)
- cdkn1a.S (cyclin-dependent kinase inhibitor 1A S homeolog): implicated via orthology, IEA based on CDKN1A (Hsa)
- mmp1.L (matrix metallopeptidase 1 L homeolog): implicated via orthology, IEA based on MMP1 (Hsa)
- mmp1.S (matrix metallopeptidase 1 S homeolog): implicated via orthology, IEA based on MMP1 (Hsa)
- myoc.L (myocilin, trabecular meshwork inducible glucocorticoid response L homeolog): implicated via orthology, IEA based on MYOC (Hsa)
- myoc.S (myocilin, trabecular meshwork inducible glucocorticoid response S homeolog): implicated via orthology, IEA based on MYOC (Hsa)

Further genes annotated to more specific terms (144):
acvr1.L, acvr1.S, adipoq.L, adipoq.S, adrb1.L, adrb1.S, adrb2.L, adrb2.S, afap1.L, afap1.S, ago2.L, ago2.S, anapc2.L, apoa4.L, apoa4.S, apoe.L, apoe.S, bdnf.L, bdnf.S, cat.2.L, cat.2.S, cat.3.L, cat.3.S, cat.L, cav1.L,
cav1.S, cav2.L, cav2.S, cdkn2b.L, cdkn2b.S, cfh.L, cfh.S, clu.L, cntf.L, col18a1.L, col18a1.S, col6a3.L, col6a3.S, crp.2.L, crp.2.S, crp.4.L, crp.L, cyp1b1.L, cyp1b1.S, edn1.L, edn1.S, eef2.2.S, eef2.L, eef2.S, efemp1.L,
efemp1.S, epo.L, epo.S, esr2.L, fas.S, fbn1.L, fbn1.S, foxc1.L, foxc1.S, foxd3.L, foxd3.S, glul.L, glul.S, gmds.L, gmds.S, gstm1.S, gstt1.L, hdac1.L, hdac1.S, hgf.L, hgf.S, hnf4a.L, hnf4a.S, il10.L, il10.S,
il6.L, il6.S, jun.L, jun.S, lamb2.L, lamb2.S, lingo1.L, lingo1.S, loxl1.L, loxl1.S, mbl2.L, meis2.L, meis2.S, mmp9.2.L, mmp9.2.S, mmp9.S, mthfr.L, mthfr.S, muc5ac.L, muc5ac.S, myrf.L, myrf.S, nos3.L, ntf4.L, ntf4.S,
ntm.L, ntm.S, ogg1.L, opa1.L, opa1.S, optn.L, optn.S, pbx1.L, pbx1.S, pitx2.L, pitx2.S, ptgs1.S, rftn1.L, rftn1.S, sbf2.L, sbf2.S, selenbp1.L, selenbp1.S, serpine1.L, serpine1.S, slc4a4.L, slc4a4.S, sncg.L, sncg.S, sod1.L,
sod1.S, sod2.L, sod2.S, stra6.L, stra6.S, tbk1.L, tbk1.S, tek.L, tek.S, thbs1.L, thbs1.S, tnf.L, tnf.S, tp53.L, tp53.S, vegfa.L, vegfa.S, wdr36.L, wdr36.S

Disease: ocular hypertension
An eye disease that is characterized by elevated intraocular pressure in the absence of optic nerve damage or visual field loss.
Identifier: DOID:9282
Synonyms: ocular hypertensions; Suspect Glaucoma; suspect glaucomas
Parent terms: is a eye disease
Child terms with annotated genes: glaucoma (150)
